Organism: Homo sapiens
Source: Enrichr library Virus-Host PPI P-HIPSTer 2020
Set type: human proteins that interact, or are predicted to interact, with a virus or viral protein
Resource: http://phipster.org/

Genes (55):
ERBB2 CSNK2A1 NPM1 AP2A1 SRC EP300 CDK2 YWHAG CD8A STAT3 APP FN1 VCAM1 THBS1 LILRB1 TRIB3 ITGA4 STAT1 UBC PSMB6 BRCA1 YWHAE TERF2 GRK2 HLA-A
YWHAQ YWHAH MSN SFN EZR TERF1 UBD PSMB9 ERBB3 GRB2 CTNNB1 YWHAB B2M ENO1 NFKB1 SQSTM1 YWHAZ ATM PIK3R1 LGALS1 LILRB2 RELA TARS1 TRIM21 SUMO2
KIR3DS1 EGFR HSPA5 ARHGEF4 SUMO1

Gene set: Norovirus Hu/GII-4/CGMH02/2006/TW major viral capsid protein (gene: VP1)
